RFX6 (regulatory factor X6)
Homo sapiens, ChEA3, Enrichr query co-occurrence library

Content: the 300 genes that most often appear with the factor in gene lists submitted for enrichment analysis

Co-occurring genes (298):
PTP4A3, CXCL10, SCGN, NEUROD1, TAC1, RASD1, ISL1, CHGA, ENPP2, GHR, ADH7, TRPM2, CACNA1A, DACH1, TSPAN8, INSM1, RGS2, HOOK1, NEURL1, PTPRN2, CHGB, KRT19, CNTNAP2, SYT13, TTR,
HEPACAM2, LGALS12, FMO4, OSER1, RAB3C, PCSK1, FOXA1, CDH19, MNX1, RSPO3, PLCXD3, AURKB, ATF3, NTRK2, OLFM4, PITX1, PAX6, ADAMTS1, NOL4, ESRRG, SSTR1, PCDH17, PDK4, FOS, RUNX1T1,
VSIG2, KIT, TXNIP, KCNJ3, MEIS2, SEMA6D, POLR2D, PTGS2, TENM2, CADPS, ROBO2, ST18, NPTX2, CRYBA2, PROX1, KLF4, RET, GPX3, EGR1, ONECUT2, TRPA1, HMGCLL1, VCAN, NCOA3, SLC6A2,
DPP4, MECOM, PITX2, TAFA4, GPC3, EGFR, DDX11, LUZP2, ALDH1A1, MAOB, SAMD5, NPRL3, RGS4, ZBTB16, UGT2B4, COL5A2, LAMB3, SST, LMX1A, GPR158, CTTNBP2, COL12A1, SLC16A12, FAM3B, LEF1,
CHST9, GPRC5A, SCG2, KCNMB3, CADPS2, TMPRSS4, SELENOP, FOXQ1, CHD6, CPE, COL1A1, HS6ST3, SGK3, ABCB1, NR5A2, KL, MLF2, FEV, CXXC1, TFPI2, MME, SGCG, LGR5, SIM1, PMEL,
CACNA1D, LAMC2, HSD17B2, DACT2, ACVR1C, PENK, ASIC2, GNG4, GATA4, DSP, HAPLN1, CBLN2, PTPRT, FOXA2, SH3GL2, PCSK2, RIMBP2, DLEC1, DUSP6, WIF1, KCTD12, RGS18, PSMA7, AADAC, RGN,
LRP1B, CDX2, DCX, KCNMA1, TGFBR3, PTPRZ1, DDC, EFEMP1, PDZD2, RIMS2, SGPP2, WT1, PTPRD, ANXA3, NMNAT2, SUSD4, PIGR, ESRP1, FZD9, PTN, FOXP2, SFRP1, PCSK1N, CPM, IGFBP5,
TINAGL1, MMRN1, ABCC8, CDH2, SCG5, LPAR1, MLXIPL, TMPRSS2, SULF1, CAPN6, IGF1, PDE8B, FN1, AGTR1, PIK3C2G, CA4, ID4, NELL2, NRXN1, CPAMD8, HNF1B, LGALSL, UNC80, KIF26B, PARM1,
ADRA2A, TFPI, S100A11P1, EPHA7, GNAI1, KLB, TBX3, CFTR, SORBS2, TSPAN7, SGK1, C1QTNF1, SOAT2, ALDH1A3, FREM2, ARHGEF7, FLRT2, CEMIP, ARNT2, PCK1, NLGN1, JAKMIP1, KCNB2, SLC4A4, APOB,
SOX11, EEF1A2, BMP2, CACNA2D1, S100G, GABRB3, DPYSL2, ETV1, HMGCS2, DNAJC6, PCDHB16, METAP2, NDNF, SERPINB8, EDN3, CXCL13, FZR1, ATP2C2, CDH6, HAS2, EPCAM, RYR3, GCG, CDKN1C, RNASE4,
SIM2, RAMP1, ELAVL4, TOX3, EDNRB, MMP10, CLDN8, ANGPTL4, APCDD1, SCN3A, POSTN, PXDN, KRT8, VWA5B2, LAMA4, PLA2G4A, FMN2, HES6, MYO3A, CXXC4, SLC7A2, KCNC2, CLIC6, SYT4, LIFR,
TPD52, PROM1, CXCL11, SLC22A3, GATA6, LGR6, TGFB2, IHH, IGSF9, BMPR1B, RELN, GRM8, PRR15L, NRCAM, NEFM, GATA3, NNAT, MMP9, PCDH7, CNN1, MEIS1, CPLX2, EGR3
